Organism: Homo sapiens
Source: Alliance of Genome Resources disease annotations
Evidence codes: IAGP association of genotype and phenotype

Associated genes (1):
- CYBC1 (cytochrome b-245 chaperone 1): implicated, IAGP

Disease: autosomal recessive chronic granulomatous disease 5
A chronic granulomatous disease characterized by autosomal recessive inheritance that has material basis in mutation in the CYBC1 gene on chromosome 17q25.
Identifier: DOID:0070368
Synonyms: CGD5; chronic granulomatous disease due to CYBC1 deficiency
Parent terms: is a autosomal recessive disease; is a chronic granulomatous disease
